Compounds and their targets, DrugCentral
Organism: Saccharomyces cerevisiae (strain ATCC 204508 / S288c)

acarbose: Oligo-1,6-glucosidase (IMA1; pIC50 4.42; enzyme)
acetazolamide: Carbonic anhydrase (NCE103; pKi 7.09; enzyme)
acetazolamide: Endochitinase (CTS1; pKi 4.68; enzyme)
amiodarone: C-8 sterol isomerase (ERG2; pKi 7.21; enzyme)
brinzolamide: Carbonic anhydrase (NCE103; pKi 6.94; enzyme)
buflomedil: C-8 sterol isomerase (ERG2; pKi 5.15; enzyme)
celecoxib: Carbonic anhydrase (NCE103; pKi 6.97; enzyme)
chlorhexidine: CAAX prenyl protease 2 (RCE1; pAC50 5.24; enzyme)
chlorpromazine: Pleiotropic ABC efflux transporter of multiple drugs (PDR5; pIC50 5.35; transporter)
chlorprothixene: Pleiotropic ABC efflux transporter of multiple drugs (PDR5; pIC50 5.29; transporter)
clomifene: C-8 sterol isomerase (ERG2; pKi 6.8; enzyme)
dichlorphenamide: Carbonic anhydrase (NCE103; pKi 6.99; enzyme)
diethazine: Pleiotropic ABC efflux transporter of multiple drugs (PDR5; pIC50 4.99; transporter)
dorzolamide: Carbonic anhydrase (NCE103; pKi 6.96; enzyme)
ethoxzolamide: Carbonic anhydrase (NCE103; pKi 7.01; enzyme)
evans blue: Tyrosine-protein phosphatase 1 (PTP1; pIC50 5.92; enzyme)
flucytosine: ATP-dependent molecular chaperone HSP82 (HSP82; pEC50 6.15; cytosolic other)
flunarizine: CAAX prenyl protease 2 (RCE1; pAC50 5.46; enzyme)
fluphenazine: Pleiotropic ABC efflux transporter of multiple drugs (PDR5; pIC50 5.77; transporter)
haloperidol: C-8 sterol isomerase (ERG2; pKi 9.3; enzyme)
imipramine: Pleiotropic ABC efflux transporter of multiple drugs (PDR5; pIC50 4.66; transporter)
kinetin: Endochitinase (CTS1; pKi 5.49; enzyme)
labetalol: CAAX prenyl protease 1 (STE24; pAC50 5.11; enzyme)
labetalol: CAAX prenyl protease 2 (RCE1; pAC50 4.82; enzyme)
levomepromazine: Pleiotropic ABC efflux transporter of multiple drugs (PDR5; pIC50 5.02; transporter)
mafenide: Carbonic anhydrase (NCE103; pKi 6.36; enzyme)
methazolamide: Carbonic anhydrase (NCE103; pKi 6.92; enzyme)
minodronic acid: Geranylgeranyl pyrophosphate synthase (BTS1; pKi 6.89; enzyme)
naftifine: C-8 sterol isomerase (ERG2; pKi 6.51; enzyme)
nicotinamide: NAD-dependent deacetylase HST2 (HST2; pIC50 4.04; enzyme)
ofloxacin: CAAX prenyl protease 1 (STE24; pAC50 5.71; enzyme)
opipramol: C-8 sterol isomerase (ERG2; pKi 7.77; enzyme)
perphenazine: Pleiotropic ABC efflux transporter of multiple drugs (PDR5; pIC50 5.85; transporter)
prochlorperazine: Pleiotropic ABC efflux transporter of multiple drugs (PDR5; pIC50 5.77; transporter)
progesterone: C-8 sterol isomerase (ERG2; pKi 5.35; enzyme)
promazine: Pleiotropic ABC efflux transporter of multiple drugs (PDR5; pIC50 4.95; transporter)
promethazine: Pleiotropic ABC efflux transporter of multiple drugs (PDR5; pIC50 4.75; transporter)
quercetin: Glutathione reductase (GLR1; pIC50 4.31; enzyme)
raloxifene: C-8 sterol isomerase (ERG2; pKi 7.18; enzyme)
sulfanilamide: Carbonic anhydrase (NCE103; pKi 4.73; enzyme)
